microRNA set: Mitotic Prophase
Species: Homo sapiens
Database: miEAA, miRPathDB Reactome mature

microRNAs (46):
hsa-miR-296-3p, hsa-miR-6745, hsa-miR-6766-5p, hsa-miR-584-5p, hsa-miR-4312, hsa-miR-193b-3p, hsa-miR-15b-5p, hsa-miR-7973, hsa-miR-6759-5p, hsa-miR-451a, hsa-miR-652-3p, hsa-miR-423-3p, hsa-miR-34a-3p, hsa-miR-5693, hsa-miR-6793-5p, hsa-miR-8057, hsa-miR-1293, hsa-miR-363-5p, hsa-miR-100-5p, hsa-miR-4766-5p, hsa-miR-8067, hsa-miR-4507, hsa-miR-668-3p, hsa-miR-6756-5p, hsa-miR-146a-3p,
hsa-miR-6748-5p, hsa-miR-3935, hsa-miR-31-5p, hsa-miR-629-5p, hsa-miR-125b-5p, hsa-miR-5007-5p, hsa-miR-5004-3p, hsa-miR-6839-3p, hsa-miR-1276, hsa-miR-585-3p, hsa-miR-760, hsa-miR-92a-3p, hsa-miR-615-3p, hsa-miR-34a-5p, hsa-miR-3161, hsa-miR-4483, hsa-miR-6508-5p, hsa-miR-1200, hsa-miR-3940-5p, hsa-miR-6822-3p, hsa-miR-30a-3p
